Highly expressed in H9 differentiated
Homo sapiens, miEAA, Cellular miRNAome Highly expressed mature

microRNAs (7):
- hsa-miR-182-5p
- hsa-miR-26a-5p
- hsa-miR-302a-5p
- hsa-miR-92b-3p
- hsa-miR-191-5p
- hsa-miR-302a-3p
- hsa-miR-92a-3p
